# RP11-661A12.4

Organism: Homo sapiens
Source: miEAA, NPInter mature

microRNAs (1):
hsa-miR-106a-3p
